# Endothelial cell, Lung, Lung Cancer

Organism: Mus musculus
Source: CellMarker 2.0
Tissue: Lung
Condition: Lung Cancer

Marker genes (1):
- Pecam1 (platelet/endothelial cell adhesion molecule 1): experiment (PMID 27584018, 34416337)

Cell Ontology: CL:0000115
Papers: Multi-Modal Imaging in a Mouse Model of Orthotopic Lung Cancer. PloS one 2016 (PMID 27584018) | GALNT3 suppresses lung cancer by inhibiting myeloid-derived suppressor cell infiltration and angiogenesis in a TNFR and c-MET pathway-dependent manner. Cancer letters 2021 (PMID 34416337)
